Organism: Danio rerio
Source: FishEnrichr library GO Biological Process 2018
Set type: genes annotated to a Gene Ontology biological process

Genes (12):
- cdh2 (cadherin 2, type 1, N-cadherin (neuronal))
- cnr1 (cannabinoid receptor 1)
- ephb3a (eph receptor B3a)
- erbb2 (erb-b2 receptor tyrosine kinase 2)
- erbb3b (erb-b2 receptor tyrosine kinase 3b)
- neurog1 (neurogenin 1)
- nrp1a (neuropilin 1a)
- nrp2b (neuropilin 2b)
- robo2 (roundabout, axon guidance receptor, homolog 2 (Drosophila))
- rtn4a (reticulon 4a)
- sema3d (sema domain, immunoglobulin domain (Ig), short basic domain, secreted, (semaphorin) 3D)
- tncb (tenascin Cb)

Gene set: neuron projection fasciculation (GO:0106030)
